positive regulation of phialide development
Aspergillus nidulans FGSC A4, Gene Ontology annotations

Any process that activates or increases the frequency, rate or extent of phialide development, a process that leads to the formation of phialides. Phialides are specialized cells that bud from the ends of metulae on the conidiophore tip.

Identifier: GO:0070807
Parent terms: is a positive regulation of cell development; is a regulation of phialide development; is a positive regulation of reproductive process
Regulates: positively regulates phialide development
Aspect: biological process
Evidence codes: IMP mutant phenotype

Genes annotated directly (1):
- abaA (transcription factor AbaA): acts upstream of or within, IMP PMID:2152124
